Relations of Homo sapiens EPCAM in curated interaction databases, through Pathway Commons

EPCAM interacts with AHCY (IntAct) [PMID 28877994]; BCAP31 (BioGRID) [PMID 24898727]; CALR (IntAct) [PMID 32814053]; CCDC6 (BioGRID) [PMID 32062451]; CDH1 (IntAct) [PMID 32814053]; CDK5R1 (IntAct) [PMID 32814053]; CFTR (IntAct/BioGRID) [PMID 17110338, 26618866]; CLDN7 (BioGRID/HPRD) [PMID 16054130, 33961781]; CLEC4D (BioGRID) [PMID 34709727]; CTTN (IntAct) [PMID 28877994]; DDR2 (IntAct/BioGRID) [PMID 35384245]; DLST (IntAct) [PMID 32814053]; DUSP4 (IntAct/BioGRID) [PMID 31980649]; FGFR1 (IntAct/BioGRID) [PMID 35384245]; FGFR4 (IntAct/BioGRID) [PMID 35384245]; FHL2 (BioGRID) [PMID 35831314]; HERC2 (BioGRID) [PMID 25476789]; NAPA (IntAct) [PMID 28877994]; NAPG (IntAct) [PMID 28877994]; NEK7 (IntAct) [PMID 32814053]; NTRK3 (IntAct/BioGRID) [PMID 35384245]; PCM1 (BioGRID) [PMID 32062451]; PDGFRB (IntAct/BioGRID) [PMID 35384245]; PHGDH (IntAct) [PMID 28877994]; PLEKHA7 (IntAct) [PMID 28877994].
EPCAM interacts with POU2F1 (BioGRID) [PMID 27465491]; RAB5A (IntAct/BioGRID) [PMID 31980649]; RET (BioGRID) [PMID 32062451]; RHOU (BioGRID) [PMID 31871319]; RPN1 (IntAct) [PMID 28877994]; RPRD1B (IntAct) [PMID 28877994]; RPSA (IntAct) [PMID 28877994]; RRBP1 (IntAct) [PMID 28877994]; RSPRY1 (IntAct) [PMID 28877994]; SAFB (IntAct) [PMID 28877994]; SDC4 (IntAct) [PMID 28877994]; SEC13 (IntAct) [PMID 28877994]; SEC23A (IntAct) [PMID 28877994]; SEC23B (IntAct) [PMID 28877994]; SEC24C (IntAct) [PMID 28877994]; SEH1L (IntAct) [PMID 28877994]; SEMA7A (IntAct) [PMID 28877994]; SEPHS1 (IntAct) [PMID 28877994]; SEPTIN2 (IntAct) [PMID 28877994]; SEPTIN7 (IntAct) [PMID 28877994]; SERPINH1 (IntAct) [PMID 28877994]; SET (IntAct) [PMID 28877994]; SETD1A (IntAct) [PMID 28877994]; SF1 (IntAct) [PMID 28877994]; SFPQ (IntAct) [PMID 28877994].
EPCAM interacts with SGF29 (IntAct) [PMID 28877994]; SGTA (IntAct) [PMID 28877994]; SH3GL1 (IntAct) [PMID 28877994]; SH3KBP1 (IntAct) [PMID 28877994]; SHKBP1 (IntAct) [PMID 28877994]; SIPA1L3 (IntAct) [PMID 28877994]; SLBP (IntAct) [PMID 28877994]; SMN1 (IntAct) [PMID 28877994]; SMN2 (IntAct) [PMID 28877994]; SMTN (IntAct) [PMID 28877994]; SNRNP70 (IntAct) [PMID 28877994]; SNW1 (IntAct) [PMID 28877994]; SNX9 (IntAct) [PMID 28877994]; SORBS1 (IntAct) [PMID 28877994]; SORBS2 (IntAct) [PMID 28877994]; SPINT1 (IntAct) [PMID 28877994]; SPTAN1 (IntAct) [PMID 28877994]; SPTBN1 (IntAct) [PMID 28877994]; SQSTM1 (IntAct) [PMID 28877994]; SRC (IntAct) [PMID 28877994]; SRRM2 (IntAct) [PMID 28877994]; SRRT (IntAct) [PMID 28877994]; SSR1 (IntAct) [PMID 28877994]; STOML2 (IntAct) [PMID 28877994]; STON2 (IntAct) [PMID 28877994].
EPCAM interacts with TMPRSS4 (BioGRID) [PMID 34709727]; TSC22D2 (BioGRID) [PMID 27337956]; ZRANB1 (BioGRID) [PMID 35944360].
EPCAM is in a complex with CTNNB1 (CORUM) [PMID 19136966]; FHL2 (CORUM) [PMID 19136966]; LEF1 (CORUM) [PMID 19136966].